negative regulation of vesicle fusion
Bos taurus, Gene Ontology annotations

Any process that stops, prevents, or reduces the frequency, rate or extent of vesicle fusion.

Identifier: GO:0031339
Synonyms: down regulation of vesicle fusion; down-regulation of vesicle fusion; downregulation of vesicle fusion
Parent terms: is a negative regulation of organelle organization; is a regulation of vesicle fusion; is a negative regulation of transport
Regulates: negatively regulates vesicle fusion
Child terms with annotated genes: negative regulation of SNARE complex assembly (1)
Aspect: biological process
Evidence codes: IEA electronic annotation

Genes annotated directly (1):
- ABHD17A (abhydrolase domain containing 17A, depalmitoylase): involved in, IEA

Further genes annotated to more specific terms (1):
- ANKRD27 (ankyrin repeat domain 27)
